Disease: MGAT2-congenital disorder of glycosylation
Species: Homo sapiens
Database: GenCC gene-disease validity submissions
Identifier: MONDO:0008908

Genes (1):
- MGAT2 (alpha-1,6-mannosyl-glycoprotein 2-beta-N-acetylglucosaminyltransferase): moderate (autosomal recessive, Ambry Genetics); moderate (autosomal recessive, ClinGen) PMID:8808595 PMID:11228641; strong (autosomal recessive, Labcorp Genetics (formerly Invitae)) PMID:8808595 PMID:11228641; supportive (autosomal recessive, Orphanet) PMID:20301507; 2 more
